ZNF540 (zinc finger protein 540)
Homo sapiens, ChEA3 tissue library, liver

Content: genes co-expressed with the factor in samples of this tissue

Co-expressed genes (300):
CTD-2369P2.10, APOH, EIF1P7, INMT-MINDY4, NUDT6, C9orf43, LYG1, FCN2, TMEM59, ASIP, RNF130, CATSPER3, CES1P1, MACO1, CHURC1-FNTB, PTS, SLCO1B7, AC008074.1, CLEC1B, ANGPTL3, KIF19, CTC-260E6.2, MIOS, AC002985.3, C4BPA,
CEP43, DHX40P1, FAH, TMEM176B, MTIF3, AURKC, ZCWPW1, TSKS, ETFDH, PMF1-BGLAP, ARPC4-TTLL3, CRYZ, CCDC38, GTPBP10, RP3-369A17.6, SPAG7, ABC9-43961700F1.1, AC004866.1, AC005042.1, AC006133.3, AC006499.9, AC007322.5, AC008622.1, AC008641.1, AC009121.1,
LINC03052, AC010086.5, AC010154.2, AC010518.3, AC011380.1, AC012363.1, AC015818.6, AC016734.1, AC018902.1, AC022210.1, AC023274.4, AC026449.1, AC027124.3, AC055866.1, AC063956.1, AC063956.2, AC069157.1, AC069499.1, AC073130.2, AC091304.1, AC098784.1, AC104581.1, AC105009.1, AC107399.1, AC126407.1,
AC137675.1, AF196972.10, AL049872.1, AL135842.1, AL138751.1, AL158839.1, AL162426.1, AL356135.1, AP001888.1, BPY2DP, CDY11P, CDY12P, CDY13P, CDY14P, CDY17P, CDY23P, CDY2B, CDY3P, CDY5P, CDY8P, CDY9P, CH17-184J24.2, CH17-184J24.3, CH17-184J24.4, CH17-184J24.5,
CH17-220P3.1, CH17-220P3.2, CH17-220P3.3, CH17-223I5.10, CH17-223I5.7, CHEK2P4, COTL1P2, CR759815.1, CR847794.1, CT476828.15, CT476828.7, CT476828.8, CTD-2031P19.4, CTD-2526L21.2, CTD-3093M3.1, CTD-3216D2.4, DASS-23B5.2, DASS-397D15.5, DEFB108A, DEFB114, DLGAP5P1, DNAJC19P2, DNAJC19P3, DUX4L1, DUX4L2,
DUX4L21, DUX4L3, DUX4L5, DUX4L6, FABP5P13, FAM90A22, FCF1P9, GU182339.6, GU182343.5, GU182353.5, GU182354.3, GU182354.5, GU182355.5, GU182358.3, HCG19P, HLA-N, HSFY6P, HSFY7P, HSFY8P, IGHD1-1, IGHD1-14, IGHD1-20, IGHD1-26, IGHD1-7, IGHD1OR15-1A,
IGHD1OR15-1B, IGHD2-21, IGHD2OR15-2A, IGHD2OR15-2B, IGHD3OR15-3A, IGHD3OR15-3B, IGHD4-11, IGHD4-17, IGHD4-23, IGHD4-4, IGHD4OR15-4A, IGHD4OR15-4B, IGHD5-12, IGHD5-18, IGHD5-24, IGHD5-5, IGHD5OR15-5A, IGHD5OR15-5B, IGHD6-13, IGHD6-19, IGHD6-25, IGHD6-6, IGHD7-27, IGHV1OR16-2, IGHVII-15-1,
IGHVII-62-1, IGHVII-65-1, IGHVIII-22-2, IGHVIII-5-1, IGHVIII-67-2, IGKV2D-19, IGKV2D-36, IGKV3D-34, IGLV3-31, IGLVI-42, IGLVVII-41-1, KB-1582A10.2, KRT18P53, KRTAP9-10P, KSR1P1, LL22NC03-23C6.15, MICG, MRPS16P3, MTCO1P56, MTCO2P3, MTND1P1, MTND2P3, MTND3P3, MTND4LP19, MTND6P1,
NDUFA5P7, NEK4P1, NMTRS-TGA3-1, OR11H2, OR1M4P, OR2N1P, OR2U2P, OR4A42P, OR4K13, OR51C4P, OR8I1P, PNPLA4P1, PRAMEF29P, RAB9AP5, RBBP4P6, RBMY2KP, REXO1L10P, REXO1L6P, REXO1L9P, RP1-169P22.2, RP1-37N7.7, RP1-66C13.2, RP11-100N3.2, RP11-105L10.1, RP11-109F19.1,
RP11-121C1.1, RP11-1236K1.11, RP11-1437A8.2, RP11-144A16.5, RP11-145M9.2, RP11-157B13.1, RP11-157B13.10, RP11-157B13.14, RP11-157F24.1, RP11-163O19.11, RP11-183E24.1, RP11-185J20.2, RP11-1O2.2, RP11-21I4.4, RP11-23E10.5, RP11-241N4.2, RP11-248E9.4, RP11-289I10.3, RP11-296L20.1, RP11-31A23.1, RP11-324E6.8, RP11-32B5.4, RP11-332E19.1, RP11-344N17.13, RP11-344N17.2,
RP11-359P14.3, RP11-373F14.1, RP11-37O16.8, RP11-390C19.1, RP11-395E19.5, RP11-404J24.1, RP11-421H10.2, RP11-432M8.4, RP11-435I10.6, RP11-441G8.1, RP11-450H5.3, RP11-463J7.1, RP11-467N20.6, RP11-467N20.8, RP11-475F14.1, RP11-483E23.12, RP11-485B17.9, RP11-500K19.2, RP11-529A4.10, RP11-529J17.5, RP11-52B19.8, RP11-534P19.1, RP11-536C10.22, RP11-536P16.11, RP11-536P16.3,
RP11-539D10.1, RP11-552E4.4, RP11-552J9.13, RP11-567B20.1, RP11-586K12.5, RP11-586K12.7, RP11-627K11.5, RP11-716D19.1, RP11-726G23.6, RP11-726G23.8, RP11-733D4.2, RP11-762J3.1, RP11-932O9.3, RP3-491M17.1, RP4-655C5.7, RP5-1014O16.9, RP5-1108M17.5, RP5-1174J21.1, RP5-824H1.1, RP5-945F2.1, RP5-998N21.3, RP6-166C19.17, RP6-166C19.18, RP6-166C19.20, RP6-166C19.23
